GO term: commissural neuron differentiation in spinal cord
Species: Sus scrofa
Database: Gene Ontology annotations
Description: The process in which neuroepithelial cells in the ventral neural tube acquire specialized structural and/or functional features of commissural neurons. Commissural neurons in both vertebrates and invertebrates transfer information from one side of their bodies to the other through the midline. Differentiation includes the processes involved in commitment of a cell to a specific fate.
Identifier: GO:0021528
Parent terms: is a cell differentiation in spinal cord; is a central nervous system neuron differentiation
Aspect: biological process
Evidence codes: IBA biological aspect of ancestor; IEA electronic annotation

Genes annotated directly (1):
- DRAXIN (dorsal inhibitory axon guidance protein): involved in, IBA; IEA
